TAOK1 human kinase ARCHS4 coexpression
Homo sapiens, Enrichr library ARCHS4 Kinases Coexp

Set type: genes whose expression correlates most with the named gene across public RNA-seq samples
Resource: http://amp.pharm.mssm.edu/archs4

Genes (299):
DYNC1H1, CEP350, TEAD1, ATP9B, FSIP2, CAMSAP2, BOD1L1, HIVEP2, AHCTF1, DOCK9, PTPN13, DIP2B, XIAP, ANK3, NSD1, PTPRD, ZMYM4, CPLANE1, RICTOR, DST, ATM, CDRT15, RP11-1023L17.1, AKAP11, TRIO,
TANC2, PRSS51, LNPEP, ATP9A, RALGAPB, AC027682.1, STRN, NFAT5, BMPR2, CDK12, TNPO1, ANKFY1, DLG2, ZNF445, SPIRE1, PIK3C2A, CDKL5, ABI2, DDX17, VPS13A, MACF1, RP11-505K9.4, GSK3B, XX-FW81066F1.2, RANBP2,
BLTP1, MTCL2, PRR14L, BRWD1, MAP3K2, REV3L, ANKRD17, PTPN4, OR2C3, YTHDF3, FUT9, SETD5, WDFY3, ARHGAP32, ROCK2, PINK1, DCLK1, SYNE1, AGO3, MAP4K4, UBR4, MED13, NBPF1, ANK2, ASH1L,
MTRNR2L1, RP11-403P17.5, ZNF562, SMG1P1, MYO5A, SMAD2, CDR1, RP11-574E24.3, DYRK1A, TASOR2, IL6ST, SCAMP1, VPS13D, DNAJC13, FAT1, CERS6, HELZ, ARHGAP5, SECISBP2L, EP300, GOLGB1, DMXL1, SBF2, WNK1, DMXL2,
TAF1, RP11-1221G12.2, AP000769.1, CTD-2547E10.6, PURB, PEAK1, TJP1, GUCY1A2, RIF1, RP3-403A15.5, CCDC14, FRYL, PTCHD3P1, MKLN1, BIRC6, HECTD1, RASGRF2, PPP1R2, ZNF532, SFT2D2, HOOK3, KMT2A, RBM12B, PARGP1, FRK,
FMNL2, NIPBL, DICER1, HERC1, BMS1P7, LMOD1, ANKRD50, UBE3A, NBEA, LPP, TTLL7, UBR5, ACACA, YLPM1, UBXN7, SLK, PHF3, EXOC6B, DEFB109A, TMEM178B, PCNX1, PTPN11, AKT3, KIAA1328, RASSF8,
PAFAH1B1, NEDD4, LONRF2, BPTF, RUFY3, SLC8A1, TMOD2, SPRED1, AC093724.2, RALGAPA1, TLN2, KDM5A, HUWE1, SPTAN1, CASP8AP2, SCAI, MYCBP2, RNF169, PDPK2P, ZC3H6, CSNK1G1, OR2A1, DDX6, PPP4R2, NR2C2,
RP11-382B18.5, FAM168A, APC, SPTBN1, CCPG1, SESN3, ASTN2, MYO9A, VCAN, SYNM, RGPD6, ZDBF2, RAP2A, CSPG4P11, ZBED6, ZBTB37, LMTK2, UGGT1, KMT2C, YAP1, CFLAR, HERC2, NCKAP1, ZRANB1, FAT3,
VPS13C, USP24, QKI, LIFR, ITSN1, DGKH, AGO2, ELK4, TNKS, HNRNPU, MGA, UBR3, FEM1B, RP11-403I13.4, TNRC6A, PSD3, MIB1, MED13L, HECTD4, RSU1P3, ASXL2, ARFGEF1, MIPOL1, NUFIP2, SYNE2,
DNM1P51, BDP1, UBN2, BLOC1S6, RP11-303G3.6, ADAMTSL3, FAT4, BMS1P3, CLASP1, SACS, AKAP13, CLSTN2, ROCK1, RP11-123K3.4, RLIM, USP34, BRAF, ARHGAP21, PCBP2, KAT6A, AC004381.8, USF3, MON2, PCLO, CHD8,
TRIM2, SMG1, FRS2, ERBIN, AFF4, VPS13B, RP11-84A14.6, GLUD1P6, RP11-23J9.7, ZNF609, FAM91A1, LRRC37A15P, PLCB1, ARPP19, BAZ2B, PURA, SETX, AF011889.5, MORC4, WDPCP, TRIP12, KIF1B, NTRK3, RASAL2, INTU,
AAK1, ZNF518A, FAM241A, ZFYVE9, MRTFB, CTD-2104P17.1, PDPR, HIPK2, ATG2B, FOXN3, PTAR1, DOCK1, GRIN2B, PANK3, RPAP2, ZNF431, KIDINS220, ZNF704, ARHGAP35, UTRN, ARHGEF12, PLCG2, SPAG9, NSD3
